Organism: Drosophila melanogaster
Source: FlyEnrichr library GO Biological Process GeneRIF Predicted zscore
Set type: genes predicted for the term from their co-expression with genes already linked to it

Genes (75):
tkv, hbs, Cad96Ca, ft, chif, CtBP, Inx3, uif, Egfr, ci, Dfd, psq, Ask1, Cad99C, fw, CG3632, crb, vari, pzg, numb, DCP2, ck, Psi, sano, chn,
Nrx-IV, tsl, DAAM, wit, Spt6, B-H1, eyg, kkv, T48, Pkn, fj, ogre, Inx2, pk, modSP, gukh, 18w, Tnks, GNBP3, Gli, fz2, N, ec, sas, ed,
sdk, ihog, wnd, Cirl, bowl, rols, B-H2, Fbxl4, so, ttk, Tollo, klar, sn, shg, dlp, Dll, magu, sinu, shf, PlexB, rst, ds, Delta, noc, Fas3

Gene set: eye pigment biosynthetic process (GO:0006726)
